# PMC2699853__F1

Organism: Homo sapiens
Source: Harmonizome dataset PFOCR Pathway Figure Associations 2023
Set type: pathway

Diabetes alters the expression of multiple genes of the TGFB pathway (left side of the panel) and BMPs pathway (right side) in rat retinal vessels (Pathway Figure Optical Character Recognition, )

Genes (13):
- TGFBR1 (transforming growth factor beta receptor 1)
- TXNIP (thioredoxin interacting protein)
- CCN2 (cellular communication network factor 2)
- IFNGR2 (interferon gamma receptor 2)
- ELK3 (ETS transcription factor ELK3)
- CD44 (CD44 molecule (IN blood group))
- BMPR1A (bone morphogenetic protein receptor type 1A)
- TIMP1 (TIMP metallopeptidase inhibitor 1)
- HOXC8 (homeobox C8)
- SOAT1 (sterol O-acyltransferase 1)
- NOTCH1 (notch receptor 1)
- MXI1 (MAX interactor 1, dimerization protein)
- NCOA3 (nuclear receptor coactivator 3)

Study: PMC2699853
Link: https://pfocr.wikipathways.org/figures/PMC2699853__F1.html
